Organism: Schizosaccharomyces pombe
Source: PomBase single-locus phenotype annotations

Genes whose perturbation gives this phenotype (4):
- cis4 (Golgi zinc importer, CDF family, Cis4): cis4delta (deletion, reporter gene assay) PMID:29529046
- loz1 (zf-C2H2 type transcription factor): loz1delta (deletion, reporter gene assay) PMID:29529046
- zhf1 (ER zinc importer, CDF family, Zhf1): zhf1delta (deletion, reporter gene assay) PMID:29529046
- zrg17 (Zn(2+) transporter Zrg17): zrg17delta (deletion, reporter gene assay) PMID:29529046

Phenotype: increased cytosolic zinc level
A cell phenotype observed in the vegetative growth phase of the life cycle in which the amount of zinc ion measured in the cytosol is higher than normal.
Identifier: FYPO:0006828
Synonyms: increased cytosolic zinc ion level; increased cytosolic zinc ion level during vegetative growth; increased level of zinc ions in cytosol; increased levels of free cytosolic zinc
Parent terms: is a increased cellular zinc level; is a increased level of substance in cytosol
